Organism: Homo sapiens
Source: Enrichr library Rummagene signatures
Set type: gene sets mined from supplementary tables of open-access papers
Resource: https://rummagene.com/

Labelled down (42):
- EDN2 (endothelin 2)
- IFNAR1 (interferon alpha and beta receptor subunit 1)
- DUSP6 (dual specificity phosphatase 6)
- ANGPTL4 (angiopoietin like 4)
- GEM (GTP binding protein overexpressed in skeletal muscle)
- PTGS2 (prostaglandin-endoperoxide synthase 2)
- DDX60 (DExD/H-box helicase 60)
- ANKRD28 (ankyrin repeat domain 28)
- RCAN1 (regulator of calcineurin 1)
- PMAIP1 (phorbol-12-myristate-13-acetate-induced protein 1)
- TFPI2 (tissue factor pathway inhibitor 2)
- PLK2 (polo like kinase 2)
- SCAF11 (SR-related CTD associated factor 11)
- TTC3 (tetratricopeptide repeat domain 3)
- CH25H (cholesterol 25-hydroxylase)
- KLF4 (KLF transcription factor 4)
- KLF6 (KLF transcription factor 6)
- IL6 (interleukin 6)
- ADAMTS1 (ADAM metallopeptidase with thrombospondin type 1 motif 1)
- THBS1 (thrombospondin 1)
- SPRY2 (sprouty RTK signaling antagonist 2)
- TNFAIP3 (TNF alpha induced protein 3)
- SERINC2 (serine incorporator 2)
- GATA3 (GATA binding protein 3)
- IFIH1 (interferon induced with helicase C domain 1)
- EDN1 (endothelin 1)
- TNFSF15 (TNF superfamily member 15)
- ATP10A (ATPase phospholipid transporting 10A (putative))
- NR4A3 (nuclear receptor subfamily 4 group A member 3)
- SLC46A2 (solute carrier family 46 member 2)
- MINDY3 (MINDY lysine 48 deubiquitinase 3)
- CCN1 (cellular communication network factor 1)
- RRAD (RRAD, Ras related glycolysis inhibitor and calcium channel regulator)
- SPECC1 (sperm antigen with calponin homology and coiled-coil domains 1)
- IFNB1 (interferon beta 1)
- LIF (LIF interleukin 6 family cytokine)
- HAS2 (hyaluronan synthase 2)
- MYH15 (myosin heavy chain 15)
- EGR1 (early growth response 1)
- ANKRD1 (ankyrin repeat domain 1)
- SOCS1 (suppressor of cytokine signaling 1)
- MANBA (mannosidase beta)

Gene list: PMC6714804-JVI.00714-19-sd003.xlsx-M41 Vs Beau TS down-Unnamed 1
Study: PMC6714804
